glycosylation
Homo sapiens, Harmonizome dataset GeneRIF Biological Term Annotations

The covalent attachment and further modification of carbohydrate residues to a substrate molecule. (Gene Ontology, GO_0070085)

Set type: biological term
Association: gene-biological term associations from literature-supported statements describing functions of genes
Measurement: association by literature curation

Genes (363):
ABCA3, ABCC1, ABCC11, ABCG2, ACE, ACER2, ACHE, ACKR1, ADAM17, ADAMTS13, ADCY9, ADIPOQ, ADRA2A, ADRB1, AFP, AGA, AGER, AHR, AHSG, ALG1, ALG11, ALG12, ALG3, ALG6, ALG8,
ALPL, ANO7, ANPEP, APOA1, APOC3, APOE, AQP2, AR, ARFGEF1, ASB11, ASPA, ATP6AP2, ATP6V0A2, AXL, B3GALNT2, B3GAT1, B3GLCT, B3GNT1, B3GNT2, B4GALT1, B4GALT7, BACE1, BCAN, BCAR1, BSG,
C1GALT1, CACNA1H, CADM3, CALR, CCL2, CCN3, CCR5, CD14, CD151, CD209, CD244, CD36, CD38, CD44, CD52, CD59, CD63, CD79A, CD83, CD86, CEACAM5, CFTR, CGA, CHRNA4, CHRNB2,
CHST10, CHST14, CLEC1A, CLEC1B, CLEC4M, CLN3, CLU, COG4, COG6, COG7, COL4A1, CORIN, CPB2, CRIPTO, CRPPA, CSF2, CSF3R, CSN3, CTLA4, CXCR4, DAG1, DBP, DCD, DCN, DERL2,
DKK1, DMBT1, DPAGT1, DPM2, DPP10, DPP4, DRD1, DRD2, DRD3, DYNLL1, EFNA1, ELANE, ENTPD2, EPHA2, EPO, ERAP1, EWSR1, F2, F2R, F2RL1, F3, F8, FCAR, FCGR1A, FCGR3A,
FGF2, FGF23, FGFR1, FGG, FKRP, FKTN, FNDC5, FSHB, G6PC3, GABRB2, GABRB3, GALNT1, GALNT4, GALNT6, GC, GCNT1, GCNT2, GFPT1, GGCX, GGT2P, GMPPB, GOLGA2, GOLM1, GORASP1, GORASP2,
GP6, GUCY2C, GYPC, HCFC1, HEPACAM, HFE, HGSNAT, HIPK2, HLA-C, HLA-DMA, HLA-DMB, HMGB1, HPSE, HSPD1, IAPP, ICAM1, ICAM2, ICOS, IFNA2, IGAN1, IGF1, IGF1R, IGF2, IGFALS, IGFBP3,
IGH, IGHM, IL13, IL24, IL4, IL6ST, IL7, IL7R, INHA, INHBB, ITGA3, ITGB1, ITIH4, KCNC1, KCND3, KCNH2, KCNIP2, KCNMA1, KCNMB1, KDR, KIR2DS5, KLK3, LACRT, LARGE1, LARGE2,
LGALS1, LIPG, LMAN2, LOX, LRP8, LTF, LY96, LYVE1, MAN1B1, MAN2A1, MANEA, MAPT, MBL2, MCOLN3, MET, MGAT5, MGAT5B, MICA, MICB, MIR148B, MLXIPL, MMP14, MMP2, MMP9, MOG,
MOGS, MPO, MRC2, MSR1, MUC1, MUC13, MUC5AC, MUC5B, MUC6, MYL2, NAAA, NCR3, NEWENTRY, NGLY1, NLGN1, NPC1L1, NPPB, NPSR1, NRP1, NRXN1, OGA, OGT, ORM1, ORM2, P2RX7,
PAEP, PANX1, PCOLCE2, PDLIM7, PDPN, PFKL, PGAP3, PGM1, PGM3, PKD1, PLG, PLOD3, PLTP, PMM1, PMM2, POMGNT1, POMT1, PON1, PPARG, PRIMA1, PRNP, PROC, PROM1, PRTN3, PSEN1,
PTEN, PTGS2, PTHLH, PTPRC, PTPRZ1, QPCT, RAC1, RECK, RELN, RFT1, RHO, ROR1, RPN2, S100B, SCAP, SELP, SELPLG, SERPINA1, SERPINA7, SERPINB2, SERPINC1, SERPINE1, SFTPB, SGK1, SHBG,
SLAMF6, SLC10A1, SLC13A1, SLC22A11, SLC22A6, SLC23A1, SLC26A3, SLC29A2, SLC2A1, SLC35A1, SLC35A2, SLC35A3, SLC39A14, SLC44A2, SLC51A, SLC5A6, SLC6A3, SLC6A4, SLC9A9, SLCO1B1, SP1, SPON1, SPP1, SPPL3, SPTA1,
SPTB, SRD5A3, ST6GAL1, ST6GALNAC2, STAT6, STT3A, STT3B, SUMF2, SYVN1, TACR1, TF, TFAP2A, TFPI, TFR2, TG, TGFB1, TGFBR2, TGFBR3, TGM2, TIMP1, TIMP3, TLR2, TLR3, TLR4, TMEM165,
TNF, TPBG, TRPC3, TRPC6, TRPM8, TRPV4, TUSC3, TYR, UCN2, UGCG, UMOD, VWF, ZBTB16
